PMC3669310-pone.0064570.s004.doc-0-Table S1 Genes Up-Regulated By FASN Inhibition With RNAi
Homo sapiens, Enrichr library Rummagene signatures

Study: PMC3669310
Set type: gene sets mined from supplementary tables of open-access papers
Resource: https://rummagene.com/

Labelled up (24):
PHLDA2, VSIG10L, KHDC1L, SALL4, TRPM8, RTN4, RHOB, GNAO1, ENTPD2, GSTA3, THBS1, S1PR3, GSTA2, KHDC1, BANK1, CAMK2N1, CA13, LYPLAL1, TRIM54, BRINP3, GSTA5, CNBD1, AMACR, GSTA1
